Transcription factor: SP3 (Sp3 transcription factor)
Species: Homo sapiens
Database: ChEA3 tissue library, circulatory
Content: genes co-expressed with the factor in samples of this tissue

Co-expressed genes (300):
TAOK1, TRIM33, CTDSPL2, ACAP2, BRWD1, APPL1, CREB1, RLIM, DNAJB14, MED13, TBL1XR1, HELZ, ZFYVE16, ZMYM2, TASOR, FBXL3, HACE1, PTEN, ERBIN, AGTPBP1, RIF1, PTAR1, RAPGEF6, SMAD4, XRN1,
POLK, ZC3H11A, PIKFYVE, HAPSTR1, ZNF780A, ATAD2B, PIK3CA, DICER1, NUFIP2, SPOPL, VPS13C, CACUL1, CNTLN, USP33, ZNF451, TET2, ZNF638, PPP1R12A, PPP6R3, RBM12B, PDS5B, SMAD2, MATR3, ANGEL2, ZDHHC17,
SNX13, ZNF292, DCP2, ERCC6L2, SEPSECS, USP34, PTPN4, CEP350, MKLN1, N4BP2, ARID2, DENND4C, FOXN2, RBM27, MLH3, DENND6A, SETX, PHF3, UBXN7, RICTOR, OTULIN, RNF217, PHF20L1, CREBZF, CPLANE1,
PPP4R3B, ZBTB44, CEP97, PCNX1, UBR2, ZNF224, PPP1CB, VCPIP1, LNPEP, DMXL1, MORC3, EPS15, CHIC1, SLC35A3, CNOT2, SIKE1, MBTD1, USP37, ZNF788P, SLC60A2, MYO9A, ZYG11B, ABRAXAS1, PHIP, POU2F1,
ZNF639, AC092881.1, RP11-632K20.7, RUFY3, CRYBG3, MIB1, CCSAP, FMR1, PPP4R2, ARFGEF1, FBXL4, DGKH, TMED8, PANK3, CASD1, SMAD5, ZBTB11, ELF2, CHD1, VMP1, RBAK, PTBP2, WDR89, BIRC6, DYRK1A,
NCOA3, KIAA0825, VPS54, PRKD3, ZZZ3, KMT2C, ZNF264, ZBTB25, JAK2, ZNF233, ZNF37A, ATE1, SMCHD1, SHPRH, NHLRC3, ALG10B, BLTP1, ZNF780B, GK5, USF3, PHC3, BMP2K, LRRC58, BAZ2B, KDM7A,
FER, ZNF765, STXBP4, HECA, UBR5, NIN, DMTF1, GPATCH2L, PALS2, ASPA, FAM135A, ZNF148, ZBTB41, REV3L, KCNJ13, ZNF654, S100PBP, PIK3C3, MPHOSPH9, RP11-274B21.1, LHFPL5, WHAMMP2, CHD9, TAF9B, CLOCK,
ZNF546, LIN7C, PPIP5K2, SREK1, AGO3, PJA2, OXR1, ZNF678, ZDHHC20, ZNF252P, METTL15, RP11-484L7.2, UBN2, MBD5, PFN1P2, USP15, CYB5R4, DCUN1D4, TTC39B, ZNF426, KAT6A, DMXL2, HELB, CLASP2, B4GALNT2,
EYS, ODF2L, ZNF440, NPHP3, UEVLD, ANKRD26, PUS7L, NSD3, PUS10, ZNF280D, RP11-437B10.1, TBC1D12, ATF2, PPM1A, NEK4, SCLT1, CUL5, ZBED6, GLB1L3, ZBTB37, ZFP30, DCUN1D1, RUFY2, DDHD1, ATXN7,
AKAP11, KRABD5, FNTA, CTD-2245F17.3, ZNF510, ZNF37BP, ARIH1, MYSM1, KANSL1L, ZNF445, INTS6, BNIP2, DDX17, KLRD1, SMG1, ZNF555, ARL5A, RAB11FIP2, NCOA2, ZHX1, RLF, ZNF441, STAG1, RP11-157K17.5, ZEB2,
SLC25A36, ATRX, DPP8, SBF2, ZNF75D, PKHD1, ZFP14, RBMS1, USP45, NPAT, ZKSCAN8, CRLF3, CCDC171, LRIG2, INO80D, PCM1, TAS2R30, UBE3A, SFT2D2, BRWD3, ARHGEF12, CHM, ERVW-1, POC1B, ZFX,
TIGD1, ZNF24, N4BP2L2, RP11-455G16.1, ZBTB1, FAM151B, OMG, SOS2, CBR4, SAMD8, RAB8B, SMG1P1, MINDY2, ROCK2, TMEM106B, PRDM5, ZNF160, USP24, SERINC5, RANBP17, NFAT5, SPEF2, INPP5B, GPR18, ZDHHC21
